super elongation complex
Drosophila melanogaster, Gene Ontology annotations

A transcription elongation factor complex that increases the overall rate of RNA polymerase II transcription elongation by suppressing transient polymerase pausing. At minimum, the complex contains a transcription factor of the ELL family, an EAF protein, and an AFF family protein or distant relative and most likely also P-TEFb and AF9 or ENL. The complex is conserved from yeast to humans. In Schizosaccharomyces pombe it contains Ell1, Eaf1, and Ebp1, but it is absent from S. cerevisiae.

Identifier: GO:0032783
Parent terms: is a transcription elongation factor complex
Aspect: cellular component
Evidence codes: IBA biological aspect of ancestor; IEA electronic annotation; IPI physical interaction; NAS non-traceable author statement

Genes annotated directly (9):
- Cdk9 (Cyclin-dependent kinase 9): part of, IPI with Su(Tpl) PMID:22195968; NAS PMID:28350987
- CG8229 (uncharacterized protein): part of, IPI with Su(Tpl) PMID:22195968
- CycT (Cyclin T): part of, IPI with Su(Tpl) PMID:22195968; NAS PMID:28350987
- Eaf (ELL-associated factor): part of, IPI with Su(Tpl) PMID:22195968; NAS PMID:28350987; IEA
- ear (ENL/AF9-related): part of, IPI with Su(Tpl) PMID:22195968; NAS PMID:28350987
- Ice1 (Interacts with the C terminus of ELL 1): part of, IPI with Su(Tpl) PMID:22195968
- Ice2 (Interacts with the C terminus of ELL 2): part of, IPI with Su(Tpl) PMID:22195968
- lilli (lilliputian): part of, IPI with Su(Tpl) PMID:22195968; NAS PMID:28350987; IBA
- Su(Tpl) (Suppressor of Triplolethal): part of, NAS PMID:28350987
